KCNF1 (Homo sapiens): relations recorded in MSigDB transcription factor motif sets

KCNF1 has its expression controlled by ATF2; ATF3; CEBPG; CREB1; JUN.